GO term: pantothenate import across plasma membrane
Species: Schizosaccharomyces pombe
Database: Gene Ontology annotations
Description: The directed movement of pantothenate from outside of a cell, across the plasma membrane and into the cytosol.
Identifier: GO:0098717
Synonyms: pantothenate import into cell
Parent terms: is a pantothenate transmembrane transport; is a import across plasma membrane
Aspect: biological process
Evidence codes: IBA biological aspect of ancestor; IGI genetic interaction; IMP mutant phenotype

Genes annotated directly (1):
- liz1 (plasma membrane pantothenate transmembrane transporter Liz1): involved in, IGI with SGD:S000000623 PMID:15075270; IMP PMID:15075270; IBA
